Drugs and their targets in the Therapeutic Target Database (DSigDB)
Organism: Homo sapiens

Befiradol: inhibitor of DRD3
LY278584: antagonist of DRD3, HTR3A; drug s of DRD3
CHEMBL350161: inhibitor of DRD3
CHEMBL394080: inhibitor of DRD3, DRD5
CHEMBL81675: inhibitor of DRD3, HTR1A
Sumanirole: inhibitor of DRD3, HTR1A
CHEMBL418854: multitarget of DRD3, HTR1A; drug s of DRD3, HTR1A
JL-18: inhibitor of DRD4
AGN-PC-0MVH9N: drug s of DRD4
179556-82-2: drug s of DRD4
Belaperidone: antagonist of DRD4; drug s of DRD4
CHEMBL332154: antagonist of DRD4; drug s of DRD4
CHEMBL219179: inhibitor of DRD4
CHEMBL7927: antagonist of DRD4
ABT-670: inhibitor of DRD4
4-[4-[2-(3,4-dihydro-1H-isochromen-1-yl)ethyl]piperazin-1-yl]benzenesulfonamide: drug s of DRD4
CHEMBL127257: antagonist of DRD4
CHEMBL484204: inhibitor of DRD4, DRD1, DRD3
CHEMBL104453: inhibitor of DRD4, DRD1, DRD3
CHEMBL210318: inhibitor of DRD4, DRD1, DRD3
CHEMBL106635: inhibitor of DRD4, DRD1, DRD3
QUINPIROLE: inhibitor of DRD4, DRD1, DRD3
CHEMBL325104: inhibitor of DRD4, DRD1, DRD3
CHEMBL444128: inhibitor of DRD4, DRD1, DRD3
CHEMBL365697: inhibitor of DRD4, DRD1, DRD5
Phenyltoloxamine: inhibitor of DRD4, DRD1, DRD5
3-[(4-phenylpiperazino)methyl]-1h-indole: inhibitor of DRD4, DRD3
CHEMBL90476: inhibitor of DRD4, DRD3
L-741,626: inhibitor of DRD4, DRD3
CHEMBL107529: inhibitor of DRD4, DRD3
CHEMBL87137: inhibitor of DRD4, DRD3
CHEMBL59752: inhibitor of DRD4, DRD3
CHEMBL328051: inhibitor of DRD4, DRD3
1-benzyl-4-(1H-pyrrol-1-yl)piperidine: inhibitor of DRD4, DRD3
CHEMBL59103: inhibitor of DRD4, DRD3
CHEMBL89420: inhibitor of DRD4, DRD3
BRN 0191400: inhibitor of DRD4, DRD3
CHEMBL88837: inhibitor of DRD4, DRD3
CHEMBL311539: inhibitor of DRD4, DRD3
CHEMBL64283: inhibitor of DRD4, DRD3
